Organism: Homo sapiens
Source: MSigDB 2026.2.Hs, Human Phenotype Ontology

Members (20):
- RELN (reelin)
- CDH2 (cadherin 2)
- TTR (transthyretin)
- SCN3A (sodium voltage-gated channel alpha subunit 3)
- NPRL3 (NPR3 like, GATOR1 complex subunit)
- CACNA1A (calcium voltage-gated channel subunit alpha1 A)
- SON (SON DNA and RNA binding protein)
- CLN6 (CLN6 transmembrane ER protein)
- FIG4 (FIG4 phosphoinositide 5-phosphatase)
- PDGFRB (platelet derived growth factor receptor beta)
- NPRL2 (NPR2 like, GATOR1 complex subunit)
- CSF1R (colony stimulating factor 1 receptor)
- DEPDC5 (DEP domain containing 5, GATOR1 subcomplex subunit)
- LRRC7 (leucine rich repeat containing 7)
- CEP85L (centrosomal protein 85L)
- MICAL1 (microtubule associated monooxygenase, calponin and LIM domain containing 1)
- NOTCH3 (notch receptor 3)
- MMACHC (metabolism of cobalamin associated C)
- DNAJC5 (DnaJ heat shock protein family (Hsp40) member C5)
- LGI1 (leucine rich glioma inactivated 1)

Gene set: HP_AUDITORY_HALLUCINATION
Auditory hallucination. Perception of sounds without auditory stimulus. []
Exact source: HP:0008765
